double-stranded RNA immune receptor activity
Canis lupus familiaris, Gene Ontology annotations

Combining with a double-stranded RNA and transmitting the signal to initiate an innate immune response.

Identifier: GO:7770072
Synonyms: dsRNA immune receptor activity
Parent terms: is a pattern recognition receptor activity
Aspect: molecular function
Evidence codes: IEA electronic annotation

Genes annotated directly (1):
- NLRP6 (NLR family pyrin domain containing 6): enables, IEA
